SOHLH2 (spermatogenesis and oogenesis specific basic helix-loop-helix 2)
Homo sapiens, ChEA3 tissue library, colon

Content: genes co-expressed with the factor in samples of this tissue

Co-expressed genes (300):
RP11-295P9.2, HNRNPA1P22, OR13C2, ARMS2, RORB, RP11-304C16.3, HMGB1P38, RP11-522B15.1, AC009313.2, PRAMEF35P, RP11-138H8.4, RP11-357G3.2, EDDM3A, C10orf67, OR52A5, FRG2MP, ZNF530, PIEZO1P2, RP13-685P2.8, SDAD1P3, CLNS1AP1, RP11-540B6.2, RP11-432M8.10, CTD-2613O8.1, RP11-776K3.1,
NEK2P2, RPL21P71, HSD3BP3, BMPR1B, AC011242.5, RP11-204M4.1, SAMD7, OR2U1P, RP11-580P21.1, TSHB, BNIP3P23, RP11-179G8.1, FRG2FP, RP5-892G5.2, LYLDT1, ELOCP3, RP11-185O21.1, VN1R53P, OR9Q1, OR9K1P, RP3-384D21.2, AC091493.1, TUBB8P2, RP11-481N16.1, RP11-189G24.2,
CTC-559E9.13, RPL7AP69, RP11-139G7.1, GJE1, MTND2P15, TRIM53BP, ACTR6P1, RP11-1E11.1, RP11-405F3.2, TRIM60P17, C1orf141, HMGB1P25, CTD-3018O17.6, RP5-849L7.1, LALBA, CTD-2119L1.1, C1orf87, NXT1P1, RPS3AP14, SPATA31A1, RP11-266L9.1, HSPA8P20, BPIFA4P, POU5F1P7, RP11-51C14.1,
ADAD1, DYDC2, OR4C50P, RP11-286H14.2, RP11-278J20.2, RP3-347M6.2, RPS12P10, ETF1P3, RP11-462B18.1, OR4A12P, OR4K12P, OR4D10, SPZ1, UBE2V1P2, CXXC1P1, NIFKP1, PPIAP28, ZNF840P, RPSAP22, RP1-60G11.1, RP11-98D18.7, RP11-118B18.3, LPCAT2BP, RP11-350E12.6, RP1-32I10.11,
CYP4Z1, CXADRP2, RP4-725K1.1, RP11-360A9.3, RP11-1057N3.2, KRTAP13-1, TP63, RP1-8B22.2, VRTN, METTL15P3, RP1-128M12.3, RPL21P133, ENTHD1, ZNF529, RPL23AP80, NDE1P2, CTD-3233P19.8, RP3-474G15.1, FAM90A28P, NEK4P3, FCF1P6, DDX10P1, RP1, RP11-546M4.1, SALL4P2,
KCTD8, CYP2G2P, TRIM51FP, FRG2IP, OR7E46P, RP11-167P22.5, OR1J1, RP11-289E15.1, RP4-718P11.1, IFNWP5, C1DP5, RP11-402G3.6, SNTN, UBE3AP2, RPSAP23, CUL1P1, PRSS55, RP11-542E6.3, RP11-56P9.11, GLYATL1B, CTD-2542C24.3, CTD-2299I21.1, SPMIP7, RP11-483G21.3, CH17-13I23.1,
OR8J1, KATNBL1P1, CLCN3P1, RP11-215I16.1, EEF1A1P40, RP11-379B18.1, FMO10P, OR5AN2P, RP11-556O9.4, MRE11P1, CTD-2183H9.3, TMEM202, PRAMEF14, MTND6P7, TAS2R16, ICE2P1, SGO1P2, MTND4P8, RP11-218D6.3, RP11-993B23.1, IQCJ, SPINT5P, DPPA2P2, DUX4L35, GEMIN2P2,
OR5H7P, CTC-457E21.4, AC005758.1, AC027612.3, RP11-967K21.2, RP11-90K18.1, C5orf47, OR5F1, CYCSP26, OR11J2P, DCAF4L2, AC073135.3, FAM81B, TRAV7, DUXAP7, NANOGNBP2, AC112220.2, FRG2, CTD-2128F4.1, MTND1P2, FAM74A4, RP13-130D24.1, RP11-313I2.7, CTC-490E21.12, RPL34P3,
RP11-95P2.4, RP11-203I16.7, GRM1, OR4A16, RP11-795A2.3, RP11-15D14.2, CTD-2522B17.8, RP3-419C19.3, RP4-792G4.3, AC009091.1, RP11-59K5.1, OR2D2, KIF4CP, RPL21P43, IFNA6, POTEH, CHCHD2P5, TRIM64B, GAPDHP57, FRG2DP, COPS8P3, HSD3BP2, GCSHP2, ZNF660, OR8H2,
MTCO1P43, MTND6P13, RP11-162I7.2, DYNAP, RP11-200A13.1, AC009969.1, OR8B5P, OR4K2, RP11-44N17.2, MRPS18BP2, VN1R64P, AC002984.2, RP1-274L7.3, RFC5P1, RP11-1059L18.1, GYPE, RP11-626I20.2, RP11-428I12.1, OR4C48P, RP1-72A23.1, BUD31P1, DDX53, RP11-326A19.2, FTLP18, RP11-14J7.7,
OR5T1, OR9I3P, RP11-1394O16.1, OR2B3, RP11-163O19.11, ATF4P1, ATF4P2, AC097359.2, CTC-280C13.1, GSG1L2, RPSAP35, SLC12A3, RP11-317G22.2, TRIAP1P1, SLC20A1P2, AC104304.4, RP4-560B9.6, OR6R1P, VENTXP7, PABPC1P9, RP11-30P6.1, CTBP2P1, PSMB7P1, SOD1P1, RP11-18O15.1,
OR6V1, MTND1P26, AC073109.2, TVP23BP1, RP5-1092L12.2, PMCHL2, CH17-13I23.2, RP1-154J13.2, CTC-311G1.2, DEFB106B, RP3-378P9.2, RP11-330C7.3, SYT6, RP11-744J10.2, LCE5A, RP11-737F10.1, GMCL2, GRPEL2P1, RP11-58A17.2, RP11-429P7.1, RP11-140C5.3, RGPD3, RP11-448N11.2, RP11-137F15.1, MRPS21P6
